# Mesenchymal cell, Heart

Organism: Homo sapiens
Source: CellMarker 2.0
Tissue: Heart
Condition: normal

Marker genes (1):
- ENG (endoglin): experiment (PMID 35258704)

Cell Ontology: CL:0008019
Papers: Uncovering the molecular identity of cardiosphere-derived cells (CDCs) by single-cell RNA sequencing. Basic research in cardiology 2022 (PMID 35258704)
